WWP2 (Homo sapiens): relations recorded in curated interaction databases (part 1 of 2)

WWP2 interacts with ABCF1 (BioGRID) [PMID 31048545]; ABCF2 (BioGRID) [PMID 31048545]; ABI1 (BioGRID) [PMID 31048545]; ABRAXAS2 (BioGRID) [PMID 25071155, 31048545, 33961781]; ACTG1 (BioGRID) [PMID 31048545]; ACTL6A (BioGRID) [PMID 31048545]; ADARB1 (IntAct/BioGRID) [PMID 21847096]; AGK (BioGRID) [PMID 25071155]; AHDC1 (BioGRID) [PMID 31048545]; AIMP1 (BioGRID) [PMID 31048545]; AIMP2 (BioGRID) [PMID 31048545]; ALYREF (BioGRID) [PMID 31048545]; AMOT (IntAct/BioGRID) [PMID 25071155, 26186194, 28514442, 31048545, 33961781]; AMOTL1 (IntAct/BioGRID) [PMID 25071155, 26186194, 28514442, 31048545, 33961781]; AMOTL2 (BioGRID) [PMID 31048545, 33961781]; ANKRD17 (BioGRID) [PMID 31048545]; ANKRD44 (IntAct/BioGRID) [PMID 25416956, 31515488]; ANXA2 (BioGRID) [PMID 31048545]; APOBEC3B (BioGRID) [PMID 31048545]; ARF1 (BioGRID) [PMID 25071155]; ARHGEF2 (BioGRID) [PMID 31048545]; ARID1A (BioGRID) [PMID 31048545, 33961781]; ARID1B (BioGRID) [PMID 31048545, 33961781]; ARRDC1 (IntAct/BioGRID) [PMID 21191027, 21516116, 22315426, 23236378, 26186194, 28514442 and 3 more]; ARRDC3 (IntAct/BioGRID) [PMID 23236378, 26490116, 29416926, 32296183].
WWP2 interacts with ARRDC4 (IntAct/BioGRID) [PMID 23236378]; ASCC3 (BioGRID) [PMID 31048545]; ASNSD1 (BioGRID) [PMID 31048545]; ASPH (BioGRID) [PMID 31048545]; ATAD3A (BioGRID) [PMID 31048545]; ATF2 (BIND) [PMID 15546613]; ATN1 (BIND/IntAct/BioGRID/HPRD) [PMID 9647693, 16713569, 32814053]; ATOSB (IntAct/BioGRID) [PMID 32296183]; ATP5F1A (BioGRID) [PMID 25071155]; ATP6AP2 (IntAct/BioGRID) [PMID 26496610]; ATXN2 (BioGRID) [PMID 31048545]; ATXN2L (BioGRID) [PMID 31048545]; ATXN3 (BioGRID) [PMID 35331737]; BABAM1 (BioGRID) [PMID 31048545, 33961781]; BABAM2 (BioGRID) [PMID 25071155, 31048545, 33961781]; BAG2 (BioGRID) [PMID 31048545]; BAG4 (BioGRID) [PMID 25071155]; BAG6 (BioGRID) [PMID 24981174]; BAIAP2 (BioGRID) [PMID 31048545]; BCAS2 (BioGRID) [PMID 31048545]; BCAT1 (BioGRID) [PMID 31048545]; BMI1 (IntAct) [PMID 34316702]; BMPR1A (BioGRID) [PMID 35842443]; BMS1 (BioGRID) [PMID 31048545]; BOLA2 (BioGRID) [PMID 31048545].
WWP2 interacts with BOLA2B (BioGRID) [PMID 31048545]; BRAF (BioGRID) [PMID 31015455]; BRCC3 (BioGRID) [PMID 25071155, 31048545, 33107021]; BRD4 (IntAct) [PMID 22761572]; BTF3 (BioGRID) [PMID 31048545]; BUB3 (BioGRID) [PMID 31048545]; C11orf98 (BioGRID) [PMID 31048545]; C1QBP (BioGRID) [PMID 31048545]; C3orf70 (BioGRID) [PMID 35331737]; C7orf50 (BioGRID) [PMID 31048545]; CAD (BioGRID) [PMID 31048545]; CALCOCO2 (BioGRID) [PMID 35331737]; CALM1 (BioGRID) [PMID 31048545]; CALM2 (BioGRID) [PMID 31048545]; CALM3 (BioGRID) [PMID 31048545]; CAPNS1 (BioGRID) [PMID 31048545]; CAPRIN1 (BioGRID) [PMID 31048545]; CAPZA2 (BioGRID) [PMID 31048545]; CAPZB (BioGRID) [PMID 31048545]; CARS1 (BioGRID) [PMID 31048545]; CAV1 (BioGRID) [PMID 31048545]; CBR1 (BioGRID) [PMID 31048545]; CBS (BioGRID) [PMID 31048545]; CCDC124 (BioGRID) [PMID 31048545]; CCDC137 (BioGRID) [PMID 31048545].
WWP2 interacts with CCDC85C (BioGRID) [PMID 25071155, 33961781]; CCNT1 (BioGRID) [PMID 31048545]; CCT2 (BioGRID) [PMID 25071155]; CCT3 (BioGRID) [PMID 31048545]; CCT5 (IntAct) [PMID 32814053]; CCT6B (BioGRID) [PMID 31048545]; CDC34 (BioGRID) [PMID 22496338, 35331737]; CDC42 (BioGRID) [PMID 31871319]; CDC5L (BioGRID) [PMID 31048545]; CDK5RAP1 (BioGRID) [PMID 25071155]; CDK9 (BioGRID) [PMID 31048545]; CDKN1B (BioGRID) [PMID 31430374]; CEP131 (BioGRID) [PMID 21956701]; CEP135 (IntAct) [PMID 35709258]; CFAP36 (BioGRID) [PMID 35331737]; CFL1 (BioGRID) [PMID 25071155, 31048545]; CFTR (IntAct) [PMID 35156780]; CHERP (BioGRID) [PMID 31048545]; CHMP1A (BioGRID) [PMID 31048545]; CHTOP (BioGRID) [PMID 31048545]; CKAP4 (BioGRID) [PMID 31048545]; CLCN5 (HPRD) [PMID 9169421]; CLN6 (IntAct) [PMID 32814053]; CLTC (BioGRID) [PMID 31048545]; CPSF1 (BioGRID) [PMID 31048545].
WWP2 interacts with CPSF2 (BioGRID) [PMID 31048545]; CPSF3 (BioGRID) [PMID 31048545]; CPSF6 (IntAct/BioGRID/HPRD) [PMID 16189514, 28514442, 31048545, 33961781, 35271311]; CPSF7 (IntAct/BioGRID) [PMID 26496610, 31048545]; CSDE1 (BioGRID) [PMID 25071155]; CSNK2A1 (BioGRID) [PMID 31048545]; CT45A3 (BioGRID) [PMID 31048545]; CTDP1 (BioGRID) [PMID 31048545]; CTNNB1 (BioGRID) [PMID 27684187]; CTSD (IntAct) [PMID 32814053]; CTTN (BioGRID) [PMID 31048545]; CUL1 (IntAct/BioGRID) [PMID 21145461]; CXCR6 (BioGRID) [PMID 31048545]; CYFIP1 (BioGRID) [PMID 31048545]; DAG1 (HPRD) [PMID 9169421]; DAP3 (BioGRID) [PMID 31048545]; DARS1 (BioGRID) [PMID 31048545]; DAZAP1 (BioGRID) [PMID 25071155]; DCTN1 (IntAct) [PMID 32814053]; DDX1 (BioGRID) [PMID 31048545]; DDX17 (BioGRID) [PMID 25071155, 31048545]; DDX18 (BioGRID) [PMID 31048545]; DDX21 (BioGRID) [PMID 31048545]; DDX27 (BioGRID) [PMID 31048545]; DDX3X (BioGRID) [PMID 31048545].
WWP2 interacts with DDX47 (BioGRID) [PMID 31048545]; DDX5 (BioGRID) [PMID 25071155, 31048545]; DDX50 (BioGRID) [PMID 31048545]; DDX6 (BioGRID) [PMID 31048545]; DECR1 (BioGRID) [PMID 31048545]; DGCR2 (BioGRID) [PMID 26186194, 31048545, 33961781]; DGCR8 (BioGRID) [PMID 31048545]; DHCR24 (BioGRID) [PMID 31048545]; DHRS2 (BioGRID) [PMID 31048545]; DHRS7B (BioGRID) [PMID 25071155]; DHX15 (BioGRID) [PMID 31048545]; DHX29 (BioGRID) [PMID 31048545]; DHX30 (BioGRID) [PMID 31048545]; DHX57 (BioGRID) [PMID 31048545]; DHX9 (BioGRID) [PMID 25071155, 31048545]; DIDO1 (IntAct/BioGRID/HPRD) [PMID 16189514]; DMWD (IntAct) [PMID 32814053]; DNAAF10 (BioGRID) [PMID 31048545]; DNAJA1 (BioGRID) [PMID 25071155, 31048545]; DNAJA2 (BioGRID) [PMID 25071155]; DNAJC1 (BioGRID) [PMID 33957083]; DNAJC13 (BioGRID) [PMID 31048545]; DNAJC21 (BioGRID) [PMID 31048545]; DNAJC5 (BioGRID) [PMID 33957083]; DNM2 (IntAct) [PMID 32814053].
WWP2 interacts with DNTTIP1 (BioGRID) [PMID 31048545]; DPF2 (BioGRID) [PMID 31048545]; DPM1 (BioGRID) [PMID 25071155, 31048545]; DPYSL2 (BioGRID) [PMID 31048545]; DPYSL3 (BioGRID) [PMID 31048545]; DROSHA (BioGRID) [PMID 31048545]; DVL1 (BioGRID) [PMID 25071155]; DVL2 (BioGRID) [PMID 25071155, 26701932, 31048545, 31340145, 33961781, 36398662]; DYNC1H1 (IntAct) [PMID 32814053]; DYNLL2 (BioGRID) [PMID 31048545]; E2F4 (BIND) [PMID 11799067, 15525513, 15782160]; EBNA1BP2 (BioGRID) [PMID 31048545]; EDF1 (BioGRID) [PMID 31048545]; EEF1A2 (BioGRID) [PMID 25071155, 31048545]; EEF1E1 (BioGRID) [PMID 31048545]; EEF1G (BioGRID) [PMID 25071155]; EEF2 (BioGRID) [PMID 25071155, 31048545]; EFCAB3 (IntAct/BioGRID) [PMID 32296183]; EFTUD2 (BioGRID) [PMID 31048545]; EGR2 (BioGRID) [PMID 19651900]; EIF2S1 (BioGRID) [PMID 31048545]; EIF3A (BioGRID) [PMID 25266661, 31048545]; EIF3B (BioGRID) [PMID 31048545]; EIF3C (BioGRID) [PMID 31048545]; EIF3D (BioGRID) [PMID 31048545].
WWP2 interacts with EIF3E (BioGRID) [PMID 31048545]; EIF3F (BioGRID) [PMID 31048545]; EIF3G (BioGRID) [PMID 31048545]; EIF3H (BioGRID) [PMID 31048545]; EIF3I (BioGRID) [PMID 31048545]; EIF3J (BioGRID) [PMID 31048545]; EIF3K (BioGRID) [PMID 31048545]; EIF3L (BioGRID) [PMID 31048545]; EIF3M (BioGRID) [PMID 31048545]; EIF4A1 (BioGRID) [PMID 25071155, 31048545]; EIF4A3 (BioGRID) [PMID 25071155, 31048545]; EIF4G1 (BioGRID) [PMID 31048545]; EIF4G2 (BioGRID) [PMID 31048545]; EIF5B (BioGRID) [PMID 31048545]; EIF6 (BioGRID) [PMID 31048545]; ELAVL1 (BioGRID) [PMID 31048545]; ELOB (BioGRID) [PMID 31048545]; ELOC (BioGRID) [PMID 31048545]; EMG1 (HPRD) [PMID 16189514]; ENO1 (BioGRID) [PMID 25071155]; ENTREP1 (IntAct/BioGRID) [PMID 25416956, 28514442, 29892012, 31515488, 33961781, 34927784]; EPRS1 (BioGRID) [PMID 31048545]; ERH (BioGRID) [PMID 31048545]; ERI1 (BioGRID) [PMID 31048545]; ESR1 (BIND) [PMID 15345050].
WWP2 interacts with ETV6 (BioGRID) [PMID 31048545]; EWSR1 (IntAct/BioGRID/HPRD) [PMID 16189514, 31048545]; EXOSC10 (BioGRID) [PMID 31048545]; EXOSC3 (BioGRID) [PMID 31048545]; EXOSC4 (BioGRID) [PMID 31048545]; EXOSC6 (BioGRID) [PMID 31048545]; EZH2 (BioGRID) [PMID 24457600]; EZHIP (BioGRID) [PMID 31048545]; FAF1 (BioGRID) [PMID 35331737]; FAM120A (BioGRID) [PMID 31048545]; FAM131B (BioGRID) [PMID 35331737]; FAM131C (BioGRID) [PMID 35331737]; FAM168A (IntAct/BioGRID) [PMID 25071155, 26186194, 28514442, 31048545, 33961781]; FAM98A (BioGRID) [PMID 31048545]; FARSA (BioGRID) [PMID 25071155]; FASN (BioGRID) [PMID 31048545]; FAU (BioGRID) [PMID 31048545]; FBL (BioGRID) [PMID 31048545]; FBXL15 (IntAct/BioGRID) [PMID 21572392]; FBXL18 (IntAct/BioGRID) [PMID 25416956, 29892012, 31515488]; FBXO11 (IntAct/BioGRID) [PMID 26186194, 28514442, 33961781]; FIP1L1 (IntAct/BioGRID) [PMID 26496610, 31048545]; FLNA (BioGRID) [PMID 31048545]; FMC1 (BioGRID) [PMID 31048545]; FMR1 (BioGRID) [PMID 25071155, 31048545].
WWP2 interacts with FTSJ1 (BioGRID) [PMID 31048545]; FTSJ3 (BioGRID) [PMID 31048545]; FUT3 (BioGRID) [PMID 35331737]; FXR1 (BioGRID) [PMID 31048545]; FXR2 (BioGRID) [PMID 31048545]; G3BP1 (BioGRID) [PMID 25071155, 31048545]; G3BP2 (BioGRID) [PMID 25071155, 31048545]; GADD45GIP1 (IntAct/BioGRID) [PMID 32296183]; GAR1 (BioGRID) [PMID 31048545]; GAS2L2 (IntAct/BioGRID) [PMID 32296183]; GFPT1 (BioGRID) [PMID 31048545]; GGN (IntAct/BioGRID) [PMID 32296183]; GIGYF2 (BioGRID) [PMID 31048545]; GNAS (BioGRID) [PMID 31048545]; GNL2 (BioGRID) [PMID 31048545]; GNL3 (BioGRID) [PMID 31048545]; GPATCH4 (BioGRID) [PMID 31048545]; GPN1 (BioGRID) [PMID 25071155, 31048545, 33961781]; GPN3 (BioGRID) [PMID 25071155, 31048545, 33961781]; GPRC6A (BioGRID) [PMID 26496610]; GRAP2 (IntAct/BioGRID) [PMID 27107012]; GRB2 (BioGRID) [PMID 31048545]; GRWD1 (BioGRID) [PMID 31048545]; GTF2B (BioGRID) [PMID 31048545]; GTF2F2 (BioGRID) [PMID 31048545].
WWP2 interacts with GTF3C1 (BioGRID) [PMID 31048545]; GYS1 (BioGRID) [PMID 25071155]; H1-0 (BioGRID) [PMID 31048545]; H1-1 (BioGRID) [PMID 31048545]; H1-10 (BioGRID) [PMID 31048545]; H1-2 (BioGRID) [PMID 31048545]; H2AC14 (BioGRID) [PMID 31048545]; H2AZ2 (BioGRID) [PMID 31048545]; H2BC15 (BioGRID) [PMID 31048545]; H2BC21 (BioGRID) [PMID 25071155, 31048545]; H3-3A (BioGRID) [PMID 31048545]; H3-3B (BioGRID) [PMID 31048545]; H3-4 (BIND) [PMID 16025112]; H4C1 (BioGRID) [PMID 25071155, 31048545]; H4C11 (BioGRID) [PMID 25071155, 31048545]; H4C12 (BioGRID) [PMID 25071155, 31048545]; H4C13 (BioGRID) [PMID 25071155, 31048545]; H4C14 (BioGRID) [PMID 25071155, 31048545]; H4C15 (BioGRID) [PMID 25071155, 31048545]; H4C16 (BioGRID) [PMID 25071155, 31048545]; H4C2 (BioGRID) [PMID 25071155, 31048545]; H4C3 (BioGRID) [PMID 25071155, 31048545]; H4C4 (BioGRID) [PMID 25071155, 31048545]; H4C5 (BioGRID) [PMID 25071155, 31048545]; H4C6 (BioGRID) [PMID 25071155, 31048545].
WWP2 interacts with H4C8 (BioGRID) [PMID 25071155, 31048545]; H4C9 (BioGRID) [PMID 25071155, 31048545]; HADHA (BioGRID) [PMID 31048545]; HADHB (BioGRID) [PMID 31048545]; HAVCR1 (BioGRID) [PMID 29742433]; HCFC1 (BioGRID) [PMID 31048545]; HDAC1 (BioGRID) [PMID 31048545]; HDAC2 (BioGRID) [PMID 31048545]; HDLBP (BioGRID) [PMID 31048545]; HEXB (IntAct) [PMID 32814053]; HEXIM1 (BioGRID) [PMID 31048545]; HGS (BioGRID) [PMID 35331737]; HNRNPA0 (BioGRID) [PMID 31048545]; HNRNPA1 (BioGRID) [PMID 31048545]; HNRNPA2B1 (BioGRID) [PMID 31048545]; HNRNPA3 (BioGRID) [PMID 31048545]; HNRNPC (BioGRID) [PMID 31048545]; HNRNPD (BioGRID) [PMID 31048545]; HNRNPF (BioGRID) [PMID 25071155, 31048545]; HNRNPH1 (BioGRID) [PMID 31048545]; HNRNPH3 (BioGRID) [PMID 31048545]; HNRNPK (BioGRID) [PMID 25071155, 31048545]; HNRNPL (BioGRID) [PMID 28611215, 31048545, 35258167]; HNRNPM (BioGRID) [PMID 31048545]; HNRNPR (BioGRID) [PMID 31048545].
WWP2 interacts with HNRNPU (BioGRID) [PMID 31048545]; HNRNPUL1 (IntAct/BioGRID) [PMID 21516116, 25071155, 25416956, 29892012, 31048545, 31515488 and 1 more]; HP1BP3 (BioGRID) [PMID 31048545]; HSD17B10 (BioGRID) [PMID 31048545]; HSP90AA1 (BioGRID) [PMID 31048545]; HSP90AB1 (BioGRID) [PMID 31048545]; HSPA1A (BioGRID) [PMID 31048545, 33961781]; HSPA1B (BioGRID) [PMID 31048545, 33961781]; HSPA5 (BioGRID) [PMID 25071155, 31048545]; HSPA7 (BioGRID) [PMID 31048545, 33961781]; HSPA8 (BioGRID) [PMID 31048545]; HSPB1 (BioGRID) [PMID 31048545]; HSPH1 (BioGRID) [PMID 31048545]; HTRA2 (IntAct) [PMID 32814053]; HTT (IntAct) [PMID 32814053]; IAH1 (BioGRID) [PMID 31048545]; IARS1 (BioGRID) [PMID 31048545]; IFIT2 (BioGRID) [PMID 32296183]; IFRD1 (BioGRID) [PMID 31048545]; IGF2BP1 (BioGRID) [PMID 31048545]; IGF2BP2 (BioGRID) [PMID 31048545, 35880837]; IL2RG (HPRD) [PMID 9169421]; IL6R (HPRD) [PMID 9169421]; ILF2 (BioGRID) [PMID 31048545]; ILF3 (BioGRID) [PMID 31048545].
WWP2 interacts with IPO5 (BioGRID) [PMID 31048545]; IQGAP1 (BioGRID) [PMID 31048545]; IST1 (BioGRID) [PMID 35331737]; ITCH (BioGRID) [PMID 25071155]; JPH3 (IntAct) [PMID 32814053]; JUN (BIND) [PMID 15546613]; KARS1 (BioGRID) [PMID 31048545]; KHDRBS1 (BioGRID) [PMID 31048545]; KHDRBS3 (BioGRID) [PMID 35331737]; KHSRP (BioGRID) [PMID 31048545]; KIAA1549 (BioGRID) [PMID 31015455]; KIF2A (BioGRID) [PMID 31048545]; KIF2C (BioGRID) [PMID 31048545]; KIFC1 (BioGRID) [PMID 31048545]; KLK6 (IntAct) [PMID 32814053]; KPNA2 (BioGRID) [PMID 31048545]; KPNA3 (BioGRID) [PMID 31048545]; KTN1 (BioGRID) [PMID 31048545]; LACTB (BioGRID) [PMID 31048545]; LANCL2 (BioGRID) [PMID 31048545]; LAPTM4A (BioGRID) [PMID 25071155]; LAPTM5 (BioGRID) [PMID 35842443]; LARP1 (BioGRID) [PMID 31048545]; LARP4 (BioGRID) [PMID 31048545]; LARP7 (BioGRID) [PMID 31048545].
WWP2 interacts with LARS1 (BioGRID) [PMID 31048545]; LATS1 (BioGRID) [PMID 33961781]; LDLRAD4 (IntAct/BioGRID) [PMID 26186194, 28514442, 31048545, 33961781]; LGALS1 (BioGRID) [PMID 31048545]; LGALS3BP (BioGRID) [PMID 31048545]; LGALS9B (IntAct/BioGRID) [PMID 25416956, 29892012, 31515488]; LIN7C (BioGRID) [PMID 31048545]; LITAF (IntAct/BioGRID) [PMID 25963657, 32814053]; LONP2 (BioGRID) [PMID 33961781]; LRRC59 (BioGRID) [PMID 31048545]; LSM14B (BioGRID) [PMID 31048545]; LTF (BioGRID) [PMID 25071155]; LUC7L (BioGRID) [PMID 31048545]; LUC7L3 (BioGRID) [PMID 31048545]; LYAR (BioGRID) [PMID 31048545]; LYPLA2 (BioGRID) [PMID 31048545]; LZTS3 (BioGRID) [PMID 33961781]; MAGEA4 (BioGRID) [PMID 31048545]; MAGEB2 (BioGRID) [PMID 31048545]; MAGED2 (BioGRID) [PMID 31048545]; MAP3K20 (BioGRID) [PMID 31048545]; MAP3K7 (BioGRID) [PMID 33961781]; MAP4 (BioGRID) [PMID 31048545]; MAP7D1 (BioGRID) [PMID 31048545]; MARCHF3 (BioGRID) [PMID 32614325].
WWP2 interacts with MARS1 (BioGRID) [PMID 31048545]; MATR3 (BioGRID) [PMID 31048545]; MCCC2 (BioGRID) [PMID 25071155]; MED25 (IntAct/BioGRID) [PMID 32296183]; MED4 (BioGRID) [PMID 35331737]; MIDEAS (BioGRID) [PMID 31048545]; MIR19A (BioGRID) [PMID 28431233]; MIR19B1 (BioGRID) [PMID 28431233]; MIR92A1 (BioGRID) [PMID 28431233]; MKNK2 (IntAct/BioGRID) [PMID 26496610]; MOV10 (BioGRID) [PMID 22658674, 31048545]; MPHOSPH10 (BioGRID) [PMID 31048545]; MTDH (BioGRID) [PMID 31048545]; MTHFD1 (BioGRID) [PMID 31048545]; MTHFD1L (BioGRID) [PMID 31048545]; MTPAP (BioGRID) [PMID 31048545]; MTREX (BioGRID) [PMID 31048545]; MVP (BioGRID) [PMID 31048545]; MYBBP1A (BioGRID) [PMID 31048545]; MYC (BioGRID) [PMID 26894970]; MYL6 (BioGRID) [PMID 31048545]; MYO1C (BioGRID) [PMID 31048545]; MYZAP (BioGRID) [PMID 25071155, 31048545, 33961781]; NACA (BioGRID) [PMID 31048545]; NAP1L1 (BioGRID) [PMID 31048545].
WWP2 interacts with NAT10 (BioGRID) [PMID 31048545]; NCBP2 (BioGRID) [PMID 31048545]; NCKAP1 (BioGRID) [PMID 31048545]; NCL (BioGRID) [PMID 31048545]; NDFIP1 (BioGRID) [PMID 26186194, 31048545, 31578285]; NDFIP2 (BioGRID/HPRD) [PMID 15252135, 20522958, 33961781]; NDUFA4 (BioGRID) [PMID 31048545]; NELFA (BioGRID) [PMID 31048545]; NELFB (BioGRID) [PMID 31048545]; NELFCD (BioGRID) [PMID 31048545]; NELFE (BioGRID) [PMID 31048545]; NEMF (BioGRID) [PMID 31048545]; NEPRO (BioGRID) [PMID 31048545]; NF2 (BioGRID) [PMID 31048545]; NHERF2 (IntAct/BioGRID) [PMID 32296183]; NHSL3 (BioGRID) [PMID 31048545]; NIFK (BioGRID) [PMID 31048545]; NKRF (BioGRID) [PMID 31048545]; NLRP1 (BioGRID) [PMID 25071155]; NMD3 (BioGRID) [PMID 31048545]; NMNAT1 (BioGRID) [PMID 31048545]; NONO (BioGRID) [PMID 31048545]; NOP16 (BioGRID) [PMID 31048545]; NOP2 (BioGRID) [PMID 31048545]; NOP58 (BioGRID) [PMID 31048545].
WWP2 interacts with NOTCH3 (BioGRID) [PMID 25356737]; NPM1 (BioGRID) [PMID 25071155, 31048545]; NSUN2 (BioGRID) [PMID 31048545]; NTRK1 (BioGRID) [PMID 25921289]; NUDT21 (BioGRID) [PMID 25071155, 31048545]; NUFIP2 (BioGRID) [PMID 31048545]; NUMA1 (BioGRID) [PMID 31048545]; NUP155 (BioGRID) [PMID 31048545]; NXF1 (BioGRID) [PMID 22658674]; OGT (BioGRID) [PMID 31048545]; OLA1 (BioGRID) [PMID 25071155]; OPRD1 (BioGRID) [PMID 28388416]; OPTN (BioGRID) [PMID 35331737]; OTUD7B (BioGRID) [PMID 25071155, 33961781]; P3H1 (BioGRID) [PMID 31048545]; P3H3 (BioGRID) [PMID 31048545]; P3H4 (BioGRID) [PMID 31048545]; PA2G4 (BioGRID) [PMID 31048545]; PABPC1 (BioGRID) [PMID 25266661, 31048545]; PABPC4 (BioGRID) [PMID 31048545]; PAIP1 (BioGRID) [PMID 25266661]; PALLD (BioGRID) [PMID 31048545]; PALS1 (BioGRID) [PMID 31048545]; PARK7 (BioGRID) [PMID 31048545]; PARP1 (BioGRID) [PMID 31048545, 32139900, 36257929].
WWP2 interacts with PATJ (BioGRID) [PMID 31048545]; PATZ1 (IntAct/BioGRID) [PMID 32296183]; PC (BioGRID) [PMID 25071155]; PCBP1 (BioGRID) [PMID 27684187, 31048545]; PCBP2 (BioGRID) [PMID 31048545]; PCCB (BioGRID) [PMID 25071155]; PCNA (BioGRID) [PMID 25071155]; PDCD4 (BioGRID) [PMID 31048545, 35983977]; PDCD6 (BioGRID) [PMID 31048545]; PDCD6IP (BioGRID) [PMID 26490116]; PDLIM7 (IntAct/BioGRID) [PMID 16189514, 21516116, 25071155, 25416956, 29892012, 31048545 and 1 more]; PDRG1 (BioGRID) [PMID 31048545]; PEF1 (BioGRID) [PMID 31048545]; PES1 (BioGRID) [PMID 31048545]; PEX1 (IntAct) [PMID 32814053]; PFDN2 (BioGRID) [PMID 31048545]; PFDN6 (BioGRID) [PMID 31048545]; PGAM5 (BioGRID) [PMID 31048545]; PHB1 (BioGRID) [PMID 31048545]; PHB2 (BioGRID) [PMID 31048545]; PHF8 (BioGRID) [PMID 31048545]; PHGDH (BioGRID) [PMID 31048545]; PIH1D1 (BioGRID) [PMID 31048545]; PIP (BioGRID) [PMID 25071155]; PKM (BioGRID) [PMID 25071155].